Organism: Mus musculus
Source: Enrichr library ENCODE Histone Modifications 2015
Set type: genes marked by a histone modification in a cell type, from ChIP-seq
Resource: http://genome.ucsc.edu/ENCODE/downloads.html

Genes (1268):
Rprml, Gm13547, Neurod2, Wdr86, Dgcr6, Grin1os, Degs2, Rnf208, Ifna11, Syt7, Nkd2, Grhl2, Syn3, Ndnf, Hnf1a, Wnt3, Tesc, Mir375, Tfap2c, Gm5779, Ucn, Fstl4, Vwa2, Map7, Sncaip,
Vwa5b2, Fam170b, Upk3a, Tmem210, Ip6k1, Podxl2, Mir129-2, Efcc1, Sntg1, Ntrk3, Ankrd63, Lrfn3, Ucp1, Spon1, Evx2, Pde1b, Mybpc3, Fermt1, Gm9899, Ess2, Adora1, Dlx6, Slc6a20a, Matn4, Nr2e3,
Kcnc1, Cimap1b, Cntn2, Gsx2, Susd4, Dlgap2, Adrb3, Siah3, Nrxn2, Efs, Kcnq2, Ppt2, Onecut1, Sstr5, Kcp, Vsx1, Il17d, Col19a1, Nrg2, Dgki, Rap1gap, Emx2, Lrrc10b, Msx2, Kcnk15,
Gpr88, Olig3, Prokr2, Cyp24a1, Uts2r, Dbhos, B4galnt2, Tmod2, Tcf21, Fezf2, Nkx2-6, Slc35f3, Dpysl5, Crabp1, Hoxb3, Tmem132b, Cdx2, Krtap10-33, Gfra4, Cbln1, Acr, Gm10538, En2, Adgrb2, Arg2,
Syt3, Tbx10, Osr2, Spns3, Ceacam15, Il20ra, Krt71, Tie1, Slc1a2, Kiss1, Espn, Drd5, Rtbdn, Pklr, T, Lrrc38, AI848285, Tcf20, Fam222a, Tmem117, Insl3, Akap19, Crb3, Ugt1a2, Prss34,
Pik3ap1, Mir3085, Cfap92, Rtcb, Sema3f, Lhx1, Pax7, Cacna1a, Hpca, Kctd16, Slc27a2, 9330179D12Rik, Gm14169, Crhr1, Hmx1, R3hdm4, Cacnb4, Lrrc3c, Ppm1n, Sox14, Apoa5, 6330409D20Rik, Prss33, Rtn1, Arhgap20, Zkscan16,
Cyp26a1, Tmem125, Lin28a, Nos1ap, Mcidas, Evx1os, Nkx2-3, Nkx2-2os, Dmbx1, Lhx8, Rhbg, Slc6a5, Paqr9, 1700092C10Rik, Zfyve28, Pax6os1, Hoxd12, Nefh, Slc9a3, Insm1, Grip2, Skor1, Prr15l, Pm20d1, Hmx2,
Krt1, Nphs1, Gm13889, Cpne5, Unc5a, Cacna2d2, Ccnd2, Cabp7, Ovol1, Unc13b, Ace3, Eppin, Ncmap, Kcnh6, Lefty2, Brinp2, 5430421N21RIK, Insrr, Acvrl1, Slc30a10, Hoxb9, Gm12409, Gsx1, Arhgef7, Lrrn2,
Sstr3, Zbtb8b, Sema6b, Phlda2, Slc39a4, Msx3, Tfap2a, Avp, Hivep3, Crispld2, Spaca9, Clec2l, Dtx1, Phyhip, Hes5, Alox12e, Ngfr, Hoxb8, C2cd4b, Entpd8, Kiss1r, Mir1900, Pitx1, Lemd1, Trp73,
Pnoc, Thsd7b, Snph, Nkx2-5, 1700069L16Rik, Lrfn1, Gcm2, Tac2, Fimp1, Gm11190, Kcnh1, C1qtnf4, B230323A14Rik, Nfkbid, Ovol2, Lrg1, Gm5134, Doc2b, Pabpn1l, 4930478P22Rik, Fam246a, Or10ad1b, Gm14204, Bnc1, Matn1,
Lhfpl3, Mir3065, Adamts8, Gm10863, Hlf, Myo1h, Pank4, Lmntd2, Gnal, Ciita, Nova2, Shc2, Dmrt1, Snap91, Trabd2b, Apc2, Etnk2, Creg2, Cecr2, Slc25a48, Kdelr1, Sox7, Cacna1e, Slc6a21, Dnajc22,
Kcna2, Tacr1, Ccdc106, Tlx1, Ca4, Fam135b, Clpsl2, Miat, Hnf4aos, Npffr1, Tmem114, Uchl1, Foxn4, Klb, Or13c7b, Smc1b, Hes3, Mesp1, Wfdc15b, Col9a2, Slc22a3, Gdf10, Celf4, Nefl, Plekhd1,
Megf6, Rnf207, Nrl, Ecel1, Galr3, Ppp1r1a, Celsr1, Pik3r6, Sall4, Cfap65, Mir203, Mei1, 2810459M11Rik, E030013I19Rik, Gdf6, Dmtn, Hs3st6, Lgi1, Nefm, Pla2g2a, Adra2c, Camkv, Drd4, Gpr162, 7530416G11Rik,
Nkx1-2, Tfap2e, Ephb1, Mir7-2, Gad2, Irf8, Mpzl2, Slc4a5, Shd, Lamc3, Kcng3, Smtnl2, Adra2b, Krt4, Foxd4, St8sia1, Hoxd10, Adra2a, Gpr20, Fgl2, Hoxb4, Igfbpl1, Wnt7b, Ihh, Satb1,
Rims4, Asb8, AI593442, Slc28a1, Prdm13, Pygo1, Pls1, Scube1, Slc17a7, 3110082J24Rik, Nkpd1, Etv2, Cdh23, Atp1b2, Ky, Nog, Grid2ip, Wnt9b, Atp2b2, Ltb4r2, Nfe2l3, Nt5c2, Irf4, Kcnk13, Ppl,
Cacna1g, Ltk, Efhd1, Kcnq3, Bcan, Kcnd3os, Bmp3, Mixl1, Prdm12, Neurog1, Flt4, Sv2c, Gm10684, Rtl6, Plk5, Krt73, Ret, Bhlha9, Ebf2, Evx1, Chrna3, Slc18a3, Slc4a4, Foxo6, Barx1,
Frat1, Ebf4, Lhx1os, Tmem130, F10, Nicol1, Foxb1, Sec14l5, Krt81, Izumo1, Gldc, Hand1, Mir124a-1, Nfam1, Pllp, Ikzf1, Chrna5, Ppp2r2c, Mir9-3, Hcrt, Atp6v1c2, Ksr2, Sfrp1, Pnma2, Fgf17,
Otulinl, Barx2, Dipk1c, Bcl11a, Grid1, Eef1a2, Six3, Or4d2b, Icam1, Zfp423, Krt28, Shisa2, Coro2a, Fendrr, Kremen2, BC030476, Alpl, Emx2os, Rasd2, Fgf20, Cpne6, Dpys, Ffar3, Tox2, Lrrc26,
Tac1, Cutal, Fgf3, Npas3, Pnpla5, Acot5, Atoh7, Ca6, Sez6, Cnr2, Gstt3, 2610528J11Rik, Ly6h, Kndc1, Rasl10b, Slc12a5, Dmkn, Lingo3, Zpr1, Cpxm2, Rasgrf2, Chst10, Jazf1, 9130019P16Rik, She,
Nr4a3, Galnt16, Prrt1, Cyp17a1, Alox15, Mir3088, Slc34a3, Ppara, Or4d2, Elfn2, Pvalb, Zbtb16, Ffar4, Elapor1, Trim67, Odf4, Inpp5j, Gfra3, 2410017I17Rik, Pax5, Otud7a, Fignl2, Lrrn4, Prkcq, Chrdl2,
Fbxo41, Mir124a-1hg, Smoc1, Cnnm1, Strc, Dbx2, Rnf130, Cimip4, Grik4, Gpr17, Ush1g, Csmd3, Ca11, Cldn3, Rac2, Rnf43, Kcnh3, D430041D05Rik, Cd164l2, Nr0b2, Dao, Meiob, Sox1ot, Sorl1, Hrk,
Galr2, Chrna4, Ina, Prex1, Pip5k1b, Rapgef3, Gm14207, Bhlhe23, Vax1, Htr6, Kcnd3, F730035M05Rik, Rspo1, Grb7, C1qc, Rspo2, Jhy, Fli1, Perm1, Mogat1, Krt77, Npas1, Jakmip3, Ppp2r2cos, Ppm1h,
Arx, Bsn, Fbp1, B020018J22Rik, Inhbe, Dll4, Plpp7, Flt3, Frmd5, Tgfbr3, Fam78a, Lcn9, Reep1, Tchh, Lrrc4b, Hmx3, Tspoap1, Opalin, Sptb, Kirrel2, Lyzl4, Skor2, Tmtc1, C130026L21Rik, Zfp811,
Nsg2, Cck, Pou4f2, Pth2, Pou3f1, Tymp, Dmrta1, Krt78, Ncf4, Miox, Mir1a-1, Ntrk1, Gjd2, Hoxd3, Vipr1, Cbfa2t3, Adgrb1, Slc8a2, Dkk1, Wnt3a, B4galnt3, Shh, Tril, Rgs6, Cimip2c,
Neurog2, Fut4-ps1, Hoxb13, Slc6a1, Wnt7a, Rbpjl, Scn8a, Ttc38, Asic1, Tal1, Abcc8, Rgs9bp, Lmx1b, Fam174b, 4930417O22Rik, Slc41a3, Shisa9, Kif26a, Sfrp5, Arvcf, Slc45a3, Tmem163, Ccdc3, Cited4, Gsdma,
Sox1, Phyhipl, Gcgr, Sertm1, Krt82, Kcng4, Slc24a1, St14, Ascl2, Fam240a, Mir3063, Hoxb6, 4931431B13Rik, Thrb, Kbtbd13, A230070E04Rik, H2-T11-ps, Lypd1, Psmb9, Atp2a3, Marchf4, Psca, Cdk5r2, H2-K2, Sox18,
Clec11a, Ccna1, Grip1, Cbln1os, Art2b, Spint3, Rarres1, Podn, Tbkbp1, Comp, Mapk8ip2, Mast1, Igf2bp3, Bsx, Faah, Prkch, Psd2, Tlr9, Celsr2, Syt2, Pou3f2, Kcng2, H2-Ab1, Afap1l1, Tmc5,
Gm16551, Slc28a3, Hoxd11, Hrh3, Mal, L3mbtl4, Dlk1, Zfp648, Mir3968, Fgf9, Dbh, Nodal, Pgap4, Duox2, Rbbp8nl, Rab11fip4, Lhx5, Trpm2, Krt84, AI854517, Ltb4r1, Slc60a1, Gm7616, Fgd5, Hoxd4,
Wnt5b, Fam184b, Hcn2, Tescl, Arhgap26, Pgm5, Ankrd34b, Tpbgl, AU022754, Duoxa2, 1700024G13Rik, Pnmt, Mapk15, 9530059O14Rik, Klhl29, Rfx4, Khdc3, Nr2e1, Nol4l, Megf11, Ppp1r1b, Fam110d, Snhg11, Spint1, Sema5b,
Nav2, Pitpnm3, Adcyap1r1, Kif1a, Hapln4, Nipal2, Shank1, Ppy, Gsg1l, Or10k2, Atp12a, Wnk2, Rgs22, Slc7a8, Prkcz, Adad2, Epb41l4a, Krtap10-31, Ube2ql1, Mgat5b, Sema4d, Slc16a9, Aatk, Krtap10-4, Kcns1,
Prrt4, Synm, Cdh6, Draxin, Bhlhe22, Stxbp5l, Rtn4r, Myl2, Ccdc121rt2, Drgx, Gfy, Mir338, Lyz2, Col2a1, Nkain4, Bsnd, Mir10a, Frrs1l, Gstm3, Pax2, Cysrt1, H2-T3, Gbx2, Pcsk6, Sowahb,
Garem2, Tap1, Mir196a-1, Smagp, Pgc, C2cd4a, Chat, Ptger3, Kank4, Mctp1, Lep, Macf1, Oprd1, 1700125G02Rik, Cdh22, Pou2f2, Pou2f3, Foxf1, Fjx1, Mir3073a, Dlx6os2, Ptpru, Skap1, Mir124a-3, Sst,
Or6b2b, Itga11, Sctr, Cd79b, Rnf220, Mmp24, Adap1, Epha8, Wrap73, Slc24a4, Mir3078, BB283400, Pygl, 2810032G03Rik, Plin5, Kcnj12, Wnt2b, Or10ad1c, Col27a1, Ca15, Six6, Rnf224, Slc47a2, Acta1, Gjb2,
Kcna1, Jaml, Nags, Ptpn5, Slc29a4, Slc30a3, Aspg, Hcrtr1, St8sia5, Jph3, Sox2, Tmem145, Hrh2, Tnfrsf19, Eya2, Mlxipl, Hoxb7, Mroh5, St6galnac5, Tmem52, Ak8, Kcnh4, Kcnk3, Grin1, Hes2,
Tmem255b, Septin3, Pkdrej, Mn1, Sypl2, Elavl3, A930003O13Rik, 4931419H13Rik, BC089491, Ngb, Sec14l4, Cox6a2, Slc26a4, Bmyc, Jph4, Gpr27, Lgalsl, Prss12, Nrtn, Sptbn2, Tmem151b, Hcn4, Pax9, Entrep1, Kcnk4,
D930028M14Rik, Six3os1, Adrb1, Slit1, Dcdc2a, Rassf10, Phf21b, Mir3093, 9530036O11Rik, Cacna1h, Tmem132e, Igdcc3, Wnt1, Lama1, Slc8a3, Prdm6, Scube2, Epcip, Gm2061, Slc16a8, Camk2b, Fev, Zfp593, Tekt4, Sox10,
Slc1a1, Krt83, Mir200a, Phactr2, 9530082P21Rik, Ntsr1, Tmem108, Chrnb2, Mmp17, Obscn, Rims2, Hoxd9, Reep4, Nppc, Helt, Olig1, Avpr1b, Fibcd1, Oxtr, Mpped1, Pnpla3, Arid3c, Lhx4, Fgf4, Cd3d,
Ccm2l, Nlrp6, Aqp12, Tgfa, Kcnma1, Colgalt2, Tekt1, Otx2, Notum, Ablim2, Bin2, Tcf15, Fgf15, Mgll, Tlx3, Kcnj4, H2-Q1, Krt7, Krtap4-23, Elfn1, Tmem121b, Ccdc177, Tbx5, Sfrp2, Casz1,
Igsf21, Trpc3, Foxe3, Camk4, Slc35d3, 9930014A18Rik, Srd5a2, Nat8l, Ascl1, Prom2, C1ql2, Pyy, Krt90, Sost, Slc6a11, Gsc2, Gjd3, Mir10b, Dlgap4, Garin4, Klhdc7b, Plxnc1, Shisal1, Krt72, Brsk2,
Otp, Krt75, Crtac1, Gsc, Aspdh, Lrtm2, Ttc22, B3gat2, Gas2l2, Ccdc87, Pde8b, Slc22a17, Mmd2, A430088P11Rik, Pear1, Bicdl1, Pdx1, Grm4, Pfdn4, Tlx2, Kcnip3, Rhpn1, Pax8, Olfm1, Ccn3,
Trank1, Ttbk1, Mdfi, Slc38a3, Tnxb, Cd3g, Zic2, Lhx3, 2610035F20Rik, D930020B18Rik, Kdf1, Aym1, Fgf8, Wfdc1, Chrnb4, Susd1, Foxl2os, Sh3gl2, Drd1, Shank2, Mlc1, Rbfox3, Cpne7, Cimap1d, Caskin1,
Wnt11, Kcnk1, Slc13a3, Fam89a, Lmtk3, Kcnc4, Tent5c, Cxcl14, Iqcf3, Trnp1, Top1mt, Glp2r, Foxi2, Bahd1, Ripply2, Tmem74b, Lratd2, Ank1, Itga8, Cldn7, Or13j1, Epo, Epx, Ica1l, Paqr4, Bmp7,
Hnf1b, Gjd2os, Bcl11b, C1qa, Dlgap3, Mafa, Gm16702, Nrros, Adck5, Pou4f3, Stra6l, Mnx1, Pomgnt2, Tdrp, Pgbd5, Mir9-1, Plxna4, Fam163b, Srcin1, Rspo4, Ca7, Wif1, Foxd1, Ikzf3, Trim50,
Wnk4, Ache, Megf8, Scara3, Tektl1, Tbc1d9, Fam43b, Adcy5, Gm5069, Alkal2, Cfap46, Vtn, Slc15a1, Kcnq1, Plekhd1os, Msi1, Mcf2l, Kcna5, Dusp26, Notch4, Plch2, Tcp11, Nup210, Hoxb2, Ak4,
Gnat1, Tbc1d30, Grin2c, Rasgrp2, Tbx21, Otof, Scn4b, Alx3, Alox8, Fhip2b, Gm11529, Apoa4, H2-T5, Pcnx2, Egr4, Cd70, Gm53, Mir208b, Disc1, Cebpe, Cfap276, Slc6a3, AI836003, Slc30a2, Atf3,
Ago4, Mobp, Celsr3, Lrrc43, Acan, AI606473, Lbx1, Sigirr, Lbx2, Mpl, Dhh, Ghsr, Hvcn1, Scrt1, Ribc2, Gfi1, Wnt6, Krtap17-1, Stk32b, Prph, H2-T25, Adra1a, Gata5os, Cfc1, Ap1b1,
Gm1715, Dlx5, Dnaaf11, Trim71, Nkx3-1, Map3k9, AI118078, 1700039E22Rik, Pax6, Grm6, Slc5a1, Slc32a1, Itpkb, Col14a1, Adamts16, Higd1c, Hck, Tbc1d12, Lypd3, Ankrd27, Krt2, Ntsr2, Uncx, Ephx4, C130021I20Rik,
Ryr2, Slc4a1, Nccrp1, Fam181b, 1700030M09Rik, Mir1a-1hg, Rbpms, Hpcal4, Olig2, Slc22a8, Or8s2, Tdh, Npas2, Igf2bp1, Cux2, Sh3rf3, Prr29, Gabrd, Sncb, Gm6042, Acaa1b, Stum, Cacng4, H2-T13, Gbx1,
Wscd1, P3h3, Vsx2, Zswim5, Msc, Coch, Srms, Cacna1i, Sp9, Vrtn, Ascl4, 1700018B08Rik, Kcnj5, Plut, Onecut3, Ppp1r26, Tat, Col15a1, Lrp3, Kcnj8, Nphs1os, Extl1, Pth1r, Gata5, Bmp6,
Sall3, Gpr45, Eml6, Dock3, Doc2a, Dusp15, Ptprf, Krt24, Rap1gap2, Esrp1, Nrip3, Rassf7, Sgpp2, 1110032F04Rik, Sectm1a, Hoxb5, Egflam, Dmrtb1, Galnt9, Cacng5, Pm20d2, Sarm1, Panx2, Ccs, Slc34a2,
Adam11, Rgs8, Tbx4, Pou4f1, Robo3, 5730488B01Rik, B230312C02Rik, Foxl2, Ism1, Wscd2, Emx1, Mir200b, Ca14, Rtn4rl1, Slc25a23, Il17re

Gene list: H3K27me3 C2C12 mm9
